microRNA set: FAM83B
Species: Homo sapiens
Database: miEAA, miRTarBase mature

microRNAs (34):
hsa-miR-1273h-5p, hsa-miR-149-3p, hsa-miR-1827, hsa-miR-1910-3p, hsa-miR-203b-3p, hsa-miR-2467-3p, hsa-miR-30b-3p, hsa-miR-30c-1-3p, hsa-miR-30c-2-3p, hsa-miR-335-5p, hsa-miR-3612, hsa-miR-3689a-3p, hsa-miR-3689b-3p, hsa-miR-3689c, hsa-miR-377-5p, hsa-miR-4257, hsa-miR-455-3p, hsa-miR-4728-5p, hsa-miR-5707, hsa-miR-6086, hsa-miR-6499-3p, hsa-miR-650, hsa-miR-6511a-5p, hsa-miR-6516-5p, hsa-miR-6779-5p,
hsa-miR-6780a-5p, hsa-miR-6785-5p, hsa-miR-6788-5p, hsa-miR-6799-5p, hsa-miR-6807-5p, hsa-miR-6883-5p, hsa-miR-7106-5p, hsa-miR-7158-3p, hsa-miR-887-5p
